regulation of hemopoiesis
Gallus gallus, Gene Ontology annotations

Any process that modulates the frequency, rate or extent of hemopoiesis.

Identifier: GO:1903706
Synonyms: regulation of blood cell biosynthesis; regulation of blood cell formation; regulation of haemopoiesis; regulation of hematopoiesis
Parent terms: is a regulation of immune system process; is a regulation of cell development; is a regulation of multicellular organismal development
Regulates: regulates hemopoiesis
Child terms with annotated genes: regulation of myeloid cell differentiation (79); regulation of leukocyte differentiation (98); negative regulation of hemopoiesis (34); positive regulation of hemopoiesis (60); regulation of osteoclast development (5)
Aspect: biological process
Evidence codes: IEA electronic annotation

Genes annotated directly (3):
- MYSM1 (Myb like, SWIRM and MPN domains 1): involved in, IEA
- ATG7 (autophagy related 7): involved in, IEA
- MPL (MPL proto-oncogene, thrombopoietin receptor): involved in, IEA

Further genes annotated to more specific terms (133):
- HSPA9 (heat shock protein family A (Hsp70) member 9)
- ZFP36L2 (ZFP36 like 2 zinc finger CCCH-type)
- PCID2 (PCI domain containing 2)
- TM4SF19 (TM4SF19 transmembrane 4 L six family member 19)
- SOX12 (SRY-box 12)
- WDR61 (WD repeat domain 61)
- OCSTAMP (osteoclast stimulatory transmembrane protein)
- RUNX3 (runt related transcription factor 3)
- AMBRA1 (autophagy and beclin 1 regulator 1)
- A0A3Q3ASC7
- DCSTAMP (dendrocyte expressed seven transmembrane protein)
- STAT3 (signal transducer and activator of transcription 3)
- MYC (v-myc avian myelocytomatosis viral oncogene homolog)
- DUSP10 (dual specificity phosphatase 10)
- OPA1 (OPA1, mitochondrial dynamin like GTPase)
- ACVR1B (activin A receptor type 1B)
- ATP11C (ATPase phospholipid transporting 11C)
- A0A8V0YNK0
- MED1 (mediator complex subunit 1)
- RUNX1 (runt-related transcription factor 1)
- PIK3R6 (phosphoinositide-3-kinase regulatory subunit 6)
- TESC (tescalcin)
- SFRP1 (secreted frizzled related protein 1)
- CNOT4 (CCR4-NOT transcription complex subunit 4)
- ABL1 (ABL proto-oncogene 1, non-receptor tyrosine kinase)
- STAT1 (signal transducer and activator of transcription 1)
- NCKAP1L (NCK associated protein 1 like)
- FOXN1 (forkhead box N1)
- LOC419074 (F-box/WD repeat-containing protein 7)
- IHH (indian hedgehog)
- IL12B (interleukin 12B)
- PPP1R36 (protein phosphatase 1 regulatory subunit 36)
- PRKDC (protein kinase, DNA-activated, catalytic polypeptide)
- ABCB10 (ATP binding cassette subfamily B member 10)
- A0A8V0YBI2
- IKZF3 (IKAROS family zinc finger 3)
- NFKBIZ (NFKB inhibitor zeta)
- PITHD1 (PITH domain containing 1)
- CDK6 (cyclin dependent kinase 6)
- CTR9 (CTR9 homolog, Paf1/RNA polymerase II complex component)
- P4HTM (prolyl 4-hydroxylase, transmembrane)
- GPR137B (G protein-coupled receptor 137B)
- RAG1 (recombination activating 1)
- ZC3H12A (zinc finger CCCH-type containing 12A)
- HOXA5 (homeobox A5)
- CD74 (CD74 molecule)
- EP300 (E1A binding protein p300)
- CSF1 (colony stimulating factor 1)
- SHH (sonic hedgehog)
- PCK1 (phosphoenolpyruvate carboxykinase 1)
- LEO1 (LEO1 homolog, Paf1/RNA polymerase II complex component)
- PRKCZ (protein kinase C zeta)
- TRIB1 (tribbles pseudokinase 1)
- JAK3 (Janus kinase 3)
- QKI (QKI, KH domain containing RNA binding)
- FES (FES proto-oncogene, tyrosine kinase)
- ADIPOQ (adiponectin, C1Q and collagen domain containing)
- RHOH (ras homolog family member H)
- MEIS1 (Meis homeobox 1)
- INFG (interferon gamma)
- INPP5D (inositol polyphosphate-5-phosphatase D)
- FAM102A (family with sequence similarity 102 member A)
- TRAF6 (TNF receptor associated factor 6)
- ZMIZ1 (zinc finger MIZ-type containing 1)
- CRTAM (cytotoxic and regulatory T-cell molecule)
- CDC73 (cell division cycle 73)
- POU4F2 (POU class 4 homeobox 2)
- POU4F1 (POU class 4 homeobox 1)
- MAFB (MAF bZIP transcription factor B)
- A0A8V0XY91
- PPARGC1B (PPARG coactivator 1 beta)
- CASP8 (caspase 8)
- SIGLEC15 (sialic acid binding Ig like lectin 15)
- RASGRP1 (RAS guanyl releasing protein 1)
- ETS1 (v-ets avian erythroblastosis virus E26 oncogene homolog 1)
- ASCL2 (achaete-scute family bHLH transcription factor 2)
- GPR55 (G protein-coupled receptor 55)
- TNFAIP6 (TNF alpha induced protein 6)
- RC3H2 (ring finger and CCCH-type domains 2)
- TNFSF11 (tumor necrosis factor superfamily member 11)
- BRD1 (bromodomain containing 1)
- IRF1 (interferon regulatory factor 1)
- FANCA (Fanconi anemia complementation group A)
- TBX21 (T-box transcription factor 21)
- EIF6 (eukaryotic translation initiation factor 6)
- RARA (retinoic acid receptor alpha)
- DLK1 (delta like non-canonical Notch ligand 1)
- PRELID1 (PRELI domain containing 1)
- GAS6 (growth arrest specific 6)
- LDB1 (LIM domain binding 1)
- KCNK18 (potassium two pore domain channel subfamily K member 18)
- BMP4 (bone morphogenetic protein 4)
- GLI3 (GLI family zinc finger 3)
- PCASP1 (paracaspase 1)
- TOX (thymocyte selection associated high mobility group box)
- ANXA1 (annexin A1)
- A0A8V0XI19
- SCIN (scinderin)
- MYB (MYB proto-oncogene, transcription factor)
- RBM15 (RNA binding motif protein 15)
- GATA3 (GATA binding protein 3)
- KDM1A (lysine demethylase 1A)
- RBFOX2 (RNA binding fox-1 homolog 2)
- TNFRSF11A (TNF receptor superfamily member 11a)
- ZBTB7B (zinc finger and BTB domain containing 7B)
- ZFPM1 (zinc finger protein, FOG family member 1)
- HCLS1 (hematopoietic cell-specific Lyn substrate 1)
- FAM210B (family with sequence similarity 210 member B)
- BRD2 (bromodomain containing 2)
- TMEM131L (transmembrane 131 like)
- HSF1 (heat shock transcription factor 1)
- CEBPB (CCAAT/enhancer binding protein beta)
- FOXJ1 (forkhead box J1)
- NOTCH2 (notch 2)
- HMGB2 (high mobility group box 2)
- CSF3 (colony stimulating factor 3)
- IL34 (interleukin 34)
- BCL6 (BCL6 transcription repressor)
- LRRC17 (leucine rich repeat containing 17)
- FBXW7 (F-box and WD repeat domain containing 7)
- RC3H1 (ring finger and CCCH-type domains 1)
- PTK2B (protein tyrosine kinase 2 beta)
- FOXP1 (forkhead box P1)
- MEIS2 (Meis homeobox 2)
- PAF1 (PAF1 homolog, Paf1/RNA polymerase II complex component)
- FBN1 (fibrillin 1)
- FADD (Fas associated via death domain)
- MAPK14 (mitogen-activated protein kinase 14)
- INHBA (inhibin beta A subunit)
- PRDM1 (PR/SET domain 1)
- MTOR (mechanistic target of rapamycin)
- TGFB1 (transforming growth factor beta 1)
- LOXL3 (lysyl oxidase like 3)
